Organism: Arabidopsis thaliana
Source: Gene Ontology annotations
Aspect: molecular function
Evidence codes: IMP mutant phenotype

Genes annotated directly (1):
- UGT78D3 (UDP-glucosyl transferase 78D3): enables, IMP PMID:18757557

GO term: flavonol 3-O-arabinosyltransferase activity
Catalysis of the reaction: UDP-arabinose + a flavonol = UDP + a flavonol 3-O-D-arabinoside.
Identifier: GO:0080059
Parent terms: is a UDP-glycosyltransferase activity; is a arabinosyltransferase activity
